Organism: Xenopus tropicalis
Source: Alliance of Genome Resources disease annotations
Evidence codes: IEA electronic annotation

Associated genes (3):
- krt61 (keratin 61): implicated via orthology, IEA based on KRT6A (Hsa), KRT6B (Hsa)
- krt78.9 (keratin 78, gene 9): implicated via orthology, IEA based on KRT6A (Hsa), KRT6B (Hsa)
- krt17 (keratin 17): implicated via orthology, IEA based on KRT16 (Hsa), KRT17 (Hsa)

Disease: pachyonychia congenita
A syndrome that is characterized by hypertrophic nails and hyperkeratosis of the hands and feet and has material basis in gene mutations that result in changes in keratin.
Identifier: DOID:0050449
Synonyms: congenital pachyonychia; congenital pachyonychias; pachyonychia congenita syndrome; PC-K6A
Parent terms: is a autosomal dominant disease; is a ectodermal dysplasia; is a nail disease
Child terms with annotated genes: steatocystoma multiplex (1)
